Organism: Homo sapiens
Source: ChEA3 tissue library, fibroblast
Content: genes co-expressed with the factor in samples of this tissue

Co-expressed genes (300):
RP11-242C24.2, SMPD4, TMEM203, AC008753.3, RP11-155G14.1, SIRPAP1, RPL36AP55, RP11-417N10.5, DMAP1, RP11-601I15.1, GMCL2, RPL19P13, ATP5PDP3, RP11-344H11.5, CTC-550B14.1, HOXC12, TMX4, PABPC1P9, RP11-402L1.12, PDZRN4, STK40, RP11-72H11.1, REPS2, HIBADH, RP11-269C4.1,
MMP13, PQBP1, RP11-24C14.1, RP11-270L13.1, RPL19P11, RP11-558O12.1, RP11-104C4.6, AC007325.3, AC023491.1, CTD-2218G20.1, RP11-366M4.17, RPS24P13, AC019129.1, DMXL2, RP13-258O15.1, RPL10AP3, RP11-76E16.2, RPL5P14, IGHV1-3, RPL7P16, RP11-333A23.1, BARX1, AC073264.10, TSPAN7, CTA-215D11.4,
TPI1P4, MRPL20P1, STUM, CTC-232H10.1, ZIC5, RP11-244J10.1, HNRNPA1P13, IGLV1-62, SNAPIN, COL10A1, CXCL13, AC021016.7, RP11-934B9.3, AC096553.5, RPL36AP26, RP11-629O1.3, UNC45A, PABPC1P2, GSG1L, RP11-407P15.2, RP11-51L5.4, RP11-179H18.5, SIGLEC20P, ACNATP, RP11-154D9.1,
RPL21P40, CH17-224D4.2, AC073476.1, AC006499.5, VN1R38P, NOTUM, LL22NC03-30E12.13, RASD1, GSC, RP11-744J10.2, RP5-882O7.1, ZFHX3, CDK2AP2, AC144838.2, IGHV1-69-2, RP4-666O22.3, KIAA1958, BTF3P7, BMP8B, CTC-458A3.1, RP11-941H19.1, RPS27AP14, TAS2R38, PURA, CXXC4,
BOD1P2, HSP90AB6P, TRBV6-9, EGR3, C11orf96, HSPA7, ADAM1A, UBE2QL1, KIAA1217, BNIP3P27, OR5M10, AC005786.3, POU3F3, RP1-127B20.4, PPTC7, GALNTL5, AL031601.5, OR5BE1P, IGLV8-61, ZC2HC1B, SP8, SWI5, LHX8, IGKV1-33, RP3-417G15.1,
IGKV1-12, FBRS, OLFML2B, RPS12P26, IGKV1D-42, NT5DC2, SIRPB1, JADE3, RP1-273G13.1, PRM2, TNFSF11, RP11-505O17.1, SPON1, RPL7P40, SALL4P5, RP11-432M8.7, STARP1, CEBPB, GRIN2C, RP11-183G22.1, ENPP7P9, RP11-697H10.1, SYNDIG1, IGHVII-46-1, FMO1,
TNN, OR1D4, RPS14P7, PXMP2, TEX101, RPL37AP8, RP11-681N23.1, ZNF582, RPL38P3, CSRNP1, GHRHR, RP11-829H16.2, RP11-215H18.5, CASKP1, RPL13P6, RP11-742D12.1, RP11-585K6.2, RP11-281O15.7, IGLV3-12, RP11-769N21.2, AC096649.1, CTTNBP2, RP11-302F12.1, SLC35A2, RP11-311D14.1,
TENT4B, LCN1P1, FNDC1, PCDH19, PKNOX2, LIN7B, RPL32P28, SMIM23, FTLP15, TPPP2, CYS1, CYP2F1, WDR25, ASPN, RPL23AP37, POLB, RP11-57C19.2, PMEPA1, SOST, OR2I1, IGLV3-25, THBS4, BAAT, SLC22A6, OR4H6P,
NR4A3, GJA10, AC245015.1, KDM6B, ZNF853, RP11-83J16.3, RP11-436H11.1, DEFA9P, SRF, CHST15, COL6A5, TRABD2B, FGF16, DLL1, KLF13, RPS18P1, POTEE, PFKFB3, IGLV1-44, RSL24D1P6, OR10U1P, ZNF321P, RP11-57B24.2, GUCY1A1, EPYC,
RASSF10, FAM166AP4, RP11-108K3.5, TGFB3, RP11-294C11.8, RP4-597J3.1, OR10AC1, CHRDL2, CTD-2272G21.2, PCGF2, RPS2P7, HTRA3, RP11-294C11.10, LL22NC03-22A12.12, RP11-578F21.4, RP1-161N10.1, CH17-224D4.1, CHSY1, MYL12AP1, COL9A2, AHSA1, RNF144A, NOD2, TNFAIP3, GOLM1,
SDHAP3, BTF3P6, TMEM200B, TATDN2, DCTN5, RP1-85D24.2, RP11-255I10.1, TMEM54, UBD, NR4A1, ADNP2, EVX1, ATF3, IGHV4-34, JUN, RP11-372E1.1, DUSP22, RP11-466F5.3, RP11-159H10.1, RPL23AP91, FOSB, RP11-603B24.2, HCK, TAF5L, AC010184.1,
ROR2, IL17RA, IBSP, CTC-484M2.1, NFATC2, RPL12P26, CPXM1, IGKV1-16, FOXA2, SFRP5, CLIC4P3, LONRF3, ENPP7P13, FMOD, XIRP1, AC006445.1, IGHV5-51, AEBP1, USP30, RBMS1, RP11-467P22.5, OR6T1, CILP2, KANK4, SH2B1

Transcription factor: SP6 (Sp6 transcription factor)
